Organism: Homo sapiens
Source: miEAA, miRPathDB GO Biological process mature

microRNAs (3):
- hsa-let-7b-5p
- hsa-miR-1-3p
- hsa-miR-493-3p

microRNA set: establishment of Golgi localization
